Organism: Drosophila melanogaster
Source: FlyEnrichr library GO Cellular Component 2018
Set type: genes annotated to a Gene Ontology cellular component

Genes (129):
CCT1 CCT2 CCT3 CCT4 CCT5 CCT6 CCT7 CCT8 CG13096 CG5071 CG6769 eIF2A eIF2D Gcn2 hoip LTV1 MCTS1 mRpL1 mRpS18A mRpS18C mRpS5 NHP2 PEK Pfk Rack1
RpL10 RpL10Aa RpL10Ab RpL11 RpL12 RpL13 RpL13A RpL14 RpL15 RpL17 RpL18 RpL18A RpL19 RpL21 RpL22 RpL22-like RpL23 RpL23A RpL24 RpL24-like RpL26 RpL27 RpL27A RpL28 RpL29
RpL3 RpL30 RpL31 RpL32 RpL34a RpL34b RpL35 RpL35A RpL36 RpL36A RpL37-2 RpL37-1 RpL37A RpL38 RpL39 RpL4 RpL40 RpL41 RpL5 RpL6 RpL7 RpL7-like RpL7A RpL8 RpL9 RpLP0
RpLP0-like RpLP1 RpLP2 RpS10a RpS10b RpS11 RpS12 RpS13 RpS14a RpS14b RpS15 RpS15Aa RpS15Ab RpS16 RpS17 RpS18 RpS19a RpS19b RpS2 RpS20 RpS21 RpS23 RpS24 RpS25 RpS26
RpS27 RpS27A RpS28-like RpS28a RpS28b RpS29 RpS3 RpS30 RpS3A RpS4 RpS5a RpS5b RpS6 RpS7 RpS8 RpS9 Rpt1 Rpt2 Rpt3 Rpt3R Rpt4 Rpt4R Rpt5 Rpt6 Rpt6R
sta Surf6 vnc

Gene set: cytosolic part (GO:0044445)
